ZNF630 (zinc finger protein 630)
Homo sapiens, ChEA3 tissue library, heart

Content: genes co-expressed with the factor in samples of this tissue

Co-expressed genes (300):
STX7, BLZF1, KRIT1, STXBP3, ZNF17, ZFP28, STAM2, GNPDA2, MSANTD4, TBC1D12, ZCCHC4, ZMYM5, MTRF1, COG3, TCTN1, CAPN7, ZDHHC17, ZNF432, ZHX1, TAPT1, ZNF585B, IBTK, ATP11B, MAP3K2, RSPH3,
GPATCH11, ZSCAN26, CLN5, ZNF577, ODR4, EXOC1, PICALM, NEK1, ZNF502, RP11-213G2.3, KLHDC10, MLH3, PALS1, CDKL3, ERGIC2, ZNF271P, EFCAB7, MKLN1, PIK3CA, ZNF510, FCHO2, NBN, SETDB2, ZNF559, EPC2,
RAB3GAP1, AFG1L, MINDY3, SCAF11, SNX13, LMBRD2, SEPSECS, ZFR, SYNJ1, TENT2, SLC35F5, TBC1D19, QTMAN, OXR1, ASTE1, VPS54, FBXL3, TLK1, SPAG9, PARD3B, ZNF224, BLTP3B, ZNF619, UPRT, CNEP1R1,
ARHGAP12, HCFC2, ZNF41, UIMC1, OGT, RUFY3, ZNF542P, CEPT1, URI1, ZNF615, SECISBP2L, WDR5B, MTMR9, AGGF1, ZNF12, SEC22C, SCYL3, DHX32, ZMYM6, DDX59, MAP4K3, CGGBP1, MIA3, CAMSAP2, PEX13,
CCDC126, TEFM, TRNT1, RNASEL, POLK, ZNF480, TMEM184C, NPHP3, SEC22A, FAABTP, RIC8B, TCEANC2, RUFY2, TMEM117, FKTN, SEPTIN14, NEGR1, ZNF37A, ICA1L, FBXO34, PDE10A, STK3, ATF2, EIF2A, SPIRE1,
OSBPL8, TBK1, ARMC2, AKAP11, UBR1, ZNF132, LATS1, RAD1, IFNAR1, ARMC8, QRSL1, SPG11, MSRB3, DPP8, USP8, TOMM70, PRORP, LYRM2, ZNF548, YIPF6, TMEM106B, ZBTB6, CLK4, ZBTB41, PDE12,
RABL3, TMOD2, DDHD2, PIGN, COG6, IFIT5, ABRAXAS2, TCAIM, PIK3R4, CLHC1, PRELID3B, GVQW1, DCTN4, TRAPPC8, AP3M2, HBP1, FKBP15, GOPC, RNF13, BICRAL, FPGT, RBL2, GCFC2, SWT1, FOXN2,
POLR2M, MAP3K7, CHRM5, ARFGEF1, BRD10, NIPAL2, TSEN15, KCTD18, CFAP418, APC, STAG1, KBTBD2, ZNF654, ZNF527, TMEM47, SLC30A6, MED21, RNF11, ZDHHC6, RELCH, PLEKHF2, ZNF33A, EXOC8, ZNF155, ZFYVE16,
RP11-437B10.1, MTFR1, RBAK, TTC27, PRMT3, ARL14EP, ABCA11P, KIF16B, RNF180, GORAB, AEBP2, CRYZL1, TRPM7, ARHGAP21, PLCB4, BIVM, FAM8A1, SCFD1, AASDH, RNF19A, ZFP2, PTPDC1, PJA2, IFT88, CCDC91,
TTC14, AGFG1, KATNAL1, ZNHIT6, NAPB, MFAP3, ZBP1, NR3C1, IPO8, ZFC3H1, SYCP2, FHIP2A, LAMTOR3, GUF1, FNIP1, EIF2S1, NAA35, LRCH1, MED23, SLAIN2, HECTD1, UTP14C, EMC2, SOS2, AC013264.1,
SETX, PUS10, HBS1L, ZNF562, DCAF17, TXNDC15, N4BP2L2, RNF170, ZSCAN30, METTL8, ZNF621, PGBD2, BBS2, UBE4A, SEC24B, GZF1, SGCB, HACD4, AP5M1, MORC3, ASNSD1, KIF3A, MAN1A2, SLC25A53, LCLAT1,
OTULIN, XRRA1, TASP1, PIBF1, FCHSD2, SETD7, FMO5, PDZD8, XIAP, EXOC6B, ZNF623, TRMT10B, ITCH, ZNF558, RYK, GK5, TMEM192, ICE2, ANKIB1, ZNF234, ATPSCKMT, INVS, CCDC50, NUFIP2, C8orf44
